medulla intrinsic columnar neuron
Drosophila melanogaster, Alliance of Genome Resources curated wild-type expression

A columnar neuron that is intrinsic to the medulla, connecting distal and proximal layers (Fischbach and Dittrich, 1989; Kind et al., 2021). It has its soma in the cell body rind of the medulla (Fischbach and Dittrich, 1989).

Identifier: FBbt:00003775
Synonyms: medulla intrinsic cell; medullary intrinsic columnar neuron; Mi
Parent terms: is a optic lobe intrinsic columnar neuron; is a medulla intrinsic neuron; is a medulla columnar neuron
Child terms with annotated genes: medulla intrinsic neuron Mi1 (7); medulla intrinsic neuron Mi2 (1); medulla intrinsic neuron Mi3 (1); medulla intrinsic neuron Mi4 (6); medulla intrinsic neuron Mi5 (1); medulla intrinsic neuron Mi7 (1); medulla intrinsic neuron Mi9 (3); medulla intrinsic neuron Mi10 (2); medulla intrinsic neuron Mi11 (2); medulla intrinsic neuron Mi12 (1); medulla intrinsic neuron Mi10b (2); medulla intrinsic neuron ChaMinew1 (1); medulla intrinsic neuron ChaMinew2 (1); medulla intrinsic neuron ChaMinew3 (1); medulla intrinsic amacrine neuron vGlutMi Amnew1 (1); medulla intrinsic neuron vGlutMinew1 (1); medulla intrinsic neuron vGlutMinew2 (1)

Genes expressed here (1):
- ort (ora transientless): (adult stage, in situ reporter) PMID:18957224

Further genes annotated to more specific terms (14):
- ap (apterous)
- Rdl (Resistant to dieldrin)
- ct (cut)
- bsh (brain-specific homeobox)
- ChAT (Choline acetyltransferase)
- GluClalpha (Glutamate-gated chloride channel subunit alpha)
- VGlut (Vesicular glutamate transporter)
- vvl (ventral veins lacking)
- hth (homothorax)
- DIP-gamma (Dpr-interacting protein gamma)
- DIP-eta (Dpr-interacting protein eta)
- ey (eyeless)
- Gad1 (Glutamic acid decarboxylase 1)
- Dll (Distal-less)
